epidermolysis bullosa simplex 5A Ogna type
Mus musculus, Rat Genome Database disease ontology annotations

An epidermolysis bullosa simplex characterized by skin blisters originating in the deepest areas of the basal cell cytoplasm just above the hemidesmosomes, skin bruising and that has material basis in heterozygous mutation in the PLEC1 gene on chromosome 8q24.

Identifier: DOID:0060736
Synonyms: EBS5A; EBS-O; EBSOG; Ebs-Og; epidermolysis bullosa simplex 1; epidermolysis bullosa simplex Ogna type
Parent terms: is a autosomal dominant disease; is a epidermolysis bullosa simplex
Evidence codes: IAGP association of genotype and phenotype; ISO sequence orthology

Genes annotated directly (1):
- Plec (plectin): IAGP from MouseDO; ISO from CTD; ISO from OMIM; 1 more
